Transcription factor: Tbx21 (T-box 21)
Organism: Mus musculus
Source: TFLink, small- and large-scale evidence (part 1 of 3)

Targets (11806):
Hsd17b8 Cib2 Ube3c Cilk1 Pde1b Mtor 2810408A11Rik Riok1 Aph1b Zfp426 Tmem181a Rps3 Dnaaf1 Cox8a Zswim6 Htatip2 Atl2 Cxcl11 Myb Ssb Brms1 Tcf25 Hand2 Abca5 Tmem218
Ehd3 Glrx2 Daxx Armc5 Garre1 B4galt3 Klhdc4 Tpm3 Smpd4 Cd2ap Shisa5 Kmo Nanp Abraxas2 Arhgef2 Gm10384 Tmem151a B3gat3 Hipk2 Hlf Pdxp Mov10 Zfp472 Nufip1 Dscc1
Tle5 Rad18 Pmpca Ipp Fus Arf1 Zfp459 Washc3 Aldh4a1 1810062G17Rik Cimip5 Emc7 Khnyn Uqcc3 Smchd1 Snrk Golim4 Xk Ifi204 Ube2m Hspa14 Mitd1 Zscan2 Ptpn23 Gpc5
Cab39l Lck Tspan33 Scn1a Atp6v1d Trim25 Hmgxb3 Aig1 Sap30l Zfp141 Arl6ip6 Ifi214 Nr6a1 Wfs1 Tcp11l2 Tox4 Palb2 Kbtbd2 Arap2 Elk3 Kifap3 Naip6 Vps13c Cntfr Klrb1a
Jrk Tsc22d1 Yif1b Pcnt Hyi Troap Nr4a1 Trmt61a Mrpl11 Gramd2a Ccdc74a Neurl3 Lrwd1 Lrrc46 4930553M12Rik Ankrd13c Rgs12 Pigl Dnajc5g Wdr76 Znrf1 Nsmce2 Nup153 Taok2 Ell
Psmc3 Agtrap Smad2 Nbeal2 Dsp Trmt13 Ube2a Snapc1 Wnk2 Zfp94 Elavl4 Sh3bp4 Creg1 Vps54 Fam162a Taf15 Zfp420 Lamp2 Brix1 Cracr2a Tasp1 Ift43 Nr2c2ap Samd1 Nsun2
Alg1 Rtel1 Ric1 Rhox10 Zfp865 Sephs2 Braf Thnsl1 Mgat4e B4galnt4 Rtca Kdm4c Hilpda Ptcd1 Mtss2 Cd5 Tyro3 Epb41l1 Ptdss2 Spef1l Nmnat1 Ogdh Ppp6c Tmx3 Rbp7
Slc16a1 Aplf Mccc2 Zbtb18 Rabl6 Eid2b Snx6 Lipe Cdkl4 Chac1 Atp2b2 Thyn1 Dglucy Kif1c Cep97 Tma16 Gpr4 Pltp Exosc9 Ovca2 Aup1 Abtb2 Urb2 Tcf4 Stx6
Mga Vac14 A330017A19Rik Mrps28 Slc16a10 Atg12 Adam17 Snx9 Rnps1 Gm10719 Trim30d Riok3 Naip5 Mettl1 Taz Asf1a Tsen2 Dcst1 Med15 Hmg20a Las1l Nrxn2 Crmp1 Lysmd2 Rpl14
Decr2 Txlna Pcgf5 Dcdc2b Tlcd1 Hhex Ildr1 Irgq Rbm6 Txndc16 Parp14 Cpe Stom Ticam1 Strn3 Specc1l Hmg20b Aldh3b1 Sgms2 Stam2 Dgke Zfp628 Mxd4 Pdk3 Rmnd5b
Mfap1b Atg14 Coq6 Fam221b Pdgfb Unc119b Rps24 Nrros Gnl3l Bcl10 Paqr7 Arrb1 Rbm12 Hsd17b7 Lman2l Gm26920 Pik3r2 Rnf141 Asap3 Trim34b Psmb3 Elk1 Mrpl51 Fbxl17 Cyb561d2
Pip4k2b Birc6 Dpysl2 Mmab Sack1h Ramp1 Dph1 Reep4 Kiz Rad51 Cnot2 Ampd1 Katnb1 Eif3g Cd3d Commd2 Rhoh Cul4b Syngap1 Cibar1 Galnt13 Rnf208 Cand1 Pex6 Stx18
Lap3 Lpcat1 Phtf2 Cfap45 Cebpg Tspan3 Epc2 Rit1 Card6 Nlk Gatad2b Wipf2 Dhcr24 Lonp1 Ankrd60 Atrx Setd1a Tnfrsf23 Stx2 Akap1 Nectin2 Galt Fam114a1 Catsper2 Dcaf11
Rhoj Nrdc Psma6 Oaf Gk5 Slc39a3 Fkrp Trim41 Cracdl Fzd5 Cdk18 Uxt Zc2hc1c Them4 Rrbp1 Slc41a1 Secisbp2l Pigw Gpr85 Lcorl Ppm1e Ddx41 Haus5 Chchd2 Rgmb
Btg3 Edc4 Slc25a27 Sipa1l1 Zfp398 Psenen Asns Fchsd1 Sumf2 Tmprss7 Cdca3 Wbp1 P2ry14 Armc7 Usp28 Pcbp3 Kpna2 Zfp292 Fbxw4 Trim16 Ndufa5 Mrpl20 Tanc1 Entpd2 Tjp3
Lss Ndufb10 Znrf2 Ogfrl1 Meltf Ebag9 Pde7a Eef1b2 Trim39 Ccdc97 Tbca Wfdc11 Crebrf Auh Ubald2 Cyth4 Gm3336 Herpud1 Zfand2b Ids Spg7 Mark3 Brwd1 Rbm46 Psen2
Rplp1 Ppp2r1b Klf11 Ctxn2 Gclm Zfp516 Lsm14b Asrgl1 Zic5 Camsap1 Cish Stxbp1 Nlgn2 Ush2a Zhx2 Dlg4 Dcakd Polr2d Zbtb43 Cenatac Paqr8 Fam120b Prkrip1 Hyal2 Btg2
Klc2 Nipa2 Tslp 4930524J08Rik Mthfd1 Wdr73 Ptk2 Prob1 Tomm40 Ldlrad4 Cfap53 Hhip Vps13a Snrnp27 Zfp867 Dnai3 Trbj2-1 Fry Cenpe Ccdc163 Zbtb4 Clip2 Gbp10 Spindoc Abcd3
Srsf7 Fkbp8 Il7 Atp5f1b Brd9 Msrb3 Eloa Vamp3 Usp48 Wfdc21 Mnt Eif2ak2 Zmynd12 Cd69 Zfas1 Gabarap Mix23 Rnf225 Abca7 Cdk12 Prkcz Ascl4 Gbp5 Fancc Mras
Ccdc12 Nfkbia Ttc33 Dclre1a Plekho1 Trip11 Ap1s2 Otud7b Barhl1 Dusp11 Pdxk Gna15 Hadh Srpk1 Mpzl3 Tpmt Arc Whamm Dcaf10 Abhd17c Ammecr1 Rad54l Mrps11 Ctu1 Pmvk
Zbtb26 Sdf2l1 Herc3 St8sia1 Hoxb9 Sgf29 Prr14 Kif9 Slc68a1 Rpl4 Stk25 Slfn2 Depdc1b Arhgap29 Ptpn2 Ctsb Ncoa7 Sestd1 Klhl26 Cntln Ttc38 Traf7 Mrps21 Lgals8 Ttll5
Abce1 Cyb5d1 Cpxm1 Brme1 Hcn2 Chchd7 Rpn2 Chit1 Tipin Stbd1 Zfp652 Wdr37 Pacsin2 Hgh1 Atcay Ly96 Prpsap2 Lyzl6 Fryl Eps8l2 Gm28047 Porcn Atp1b2 Ncoa6 Zfp763
Coro6 Phxr4 Pfdn1 Sgcb Gnaz Setd5 Golt1b Pop5 Actn3 Gm29609 Poln Tpr Gm43302 Rbm39 Herc2 Ly75 Pdhx Cgref1 Tmem176a Ccz1 Zng1 Tpd52l2 Sgo1 Mthfr Usp49
Yipf5 Mvd Snap23 Mtnd1 Gdpd5 1700056E22Rik Kdm3b Tollip Supt5 Sema4d Ptpre Kcne3 Mad2l1 Slc17a5 Asxl1 Taf3 Rps27l H2-M3 Trank1 Galnt3 Ptger1 Ubr2 Ubxn2a Zbtb39 Akap8
Fzd3 Gskip AB124611 Lrrc42 Prpf40b Shank2 Ikbke Kdm5a Cldn34c1 Smim17 Usp30 Cpeb2 Ddx47 Arpp19 Calm2 Klhl2 Spg11 Rab35 Guca2b Ripor2 Tmem270 Ndrg2 Ahdc1 Itpripl1 Fcgr3
Tmem240 Lmbrd1 Aasdh Rcan1 Nsmce3 Fam20b Ube2n Gpc1 Tha1 Ephx3 Cdk16 A930033H14Rik Morn2 Ugcg Crk Pus7 Mzt2 Mpdu1 Rnf138 Birc5 E030030I06Rik Nup107 Rfx1 Hmces Rpa3
Hsf4 Ptprcap Lrrc66 Cox20 Zfp46 Map6 Cntnap2 Pagr1a Snx8 Zwint Apobec1 Slc29a1 Sgip1 Atf6b Ctdp1 Stk38l Ccdc14 Safb2 Arx Fcrl1 Mdc1 Arfgef3 Tmem40 Lrp12 Thbs1
Dph3 Ubtd1 Ap4e1 Gorab Plat Prdx1 Mosmo Pcbp2 Rnf144b Nudt21 Sufu Galnt11 Gm42674 Fpgs Gm21992 Atp2a2 Zbtb33 Zfr2 Slc25a1 Rnf121 Mrpl45 Tmem167 Rai1 Rnf34 Cox6c
Acly Tuba1a Zfp995 Gen1 Septin6 Mtr Piwil4 Grxcr1 Mttp Mvb12a Tbc1d2 Fbxo2 Cd96 Mxi1 Map3k11 Ndor1 Taf10 Trim8 Timm13 Akr7a5 Fbxo48 Spats2l Lynx1 Tmem217 Ubr7
Hsd17b14 Kcnk10 Gm43720 Fdxr Mical2 Drg1 Mcoln3 Zmat5 Cbfa2t2 Arpc5 Slc14a1 Zfp217 Son Cap1 Zc3h11a Phb2 Eif4ebp1 Pcp4 Camsap2 Fam110b Ccdc77 Grk4 Cyth3 Aggf1 Plk3
Rabac1 Cop1 Tmem8b Mier2 Ddx27 Pja1 Idh3g Pdcd2l Klhdc9 Ucp2 Abcf1 Anks1 Phc3 Smg9 Flt3l Sirt1 Cfap184 Siae Jagn1 Rrp36 Tagap Itgb7 Atf6 Akap9 Ms4a4b
C1galt1 Aacs Zfp583 Clstn3 Skic8 Bmpr2 Ruvbl1 Sdhd Tax1bp1 Hoga1 Aven Fgd3 Rpusd4 Snx11 Tmem68 Dennd6a Rpl37a Dmp1 Gfra1 Garin1a Tep1 Dhrs13 Ess2 Eif3d Nes
Timm8b Ccnl2 Fgf13 Cox5b Zscan29 Rps2 Gdpgp1 Acadvl Cks2 Slc12a9 Slc44a1 Anapc5 Slc15a3 Sema3f Fkbp14 Alpl Syngr1 Atp4a Rprd1b Nkiras1 Zswim2 Mon1a Amz2 Ankrd13d Alg2
Phf20l1 Snrnp48 Uap1l1 Adck5 Rev3l Mettl8 Poc5 Zcchc14 Acbd3 Antkmt Selp Gphn H2az2 Apol7e Otud5 Csrnp1 Zmynd8 Pigc Dusp19 Uprt Fam110d Mcm7 Mgat3 Ube2h Ankrd12
Lonrf1 Cd70 Sema3b Eipr1 Fn3k Ror1 Tnks Bahd1 Armc6 Mrpl50 Spata7 Kif16b Tfb1m Rogdi Vdac1 Hectd1 Tchp Otop2 Miga1 Ncapd2 Optc Slc4a8 Twf2 Dnhd1 Ints9
Exd2 Stx5a Cryl1 Ndufb11 Ift88 Scnn1g Mccc1 Mtnd2 Ppcdc Ercc6 Ip6k2 Gsk3b Plekha5 Scmh1 Klhl11 Rab32 Tmem209 Vash2 Snx5 Sox6 Clcn4 Irs2 Pelp1 Gtf2a1 Nr1h2
Tnf Stambp Dhx36 Dram1 Tubgcp4 Pus3 Maml3 Acot4 Cdk13 Sash3 Lrch3 Naip2 Orc4 Slc7a6os Zc3h10 Plekhg4 Synj2bp Spata20 Rnasel Dnajc24 Ucn2 Zcwpw1 Rassf2 Reps1 Creb3
Itprip Gstp3 Kctd10 Rnls Trp53rkb Sim2 Btbd2 Rtkn2 Spns3 Lcor Rbm18 Rpl30 Dars2 Snrpc Osbpl7 Ccdc157 Tkt Adgrl4 Gfm2 Dcaf13 Ptpn11 Haus3 Zfp747 Ugp2 Serinc1
Ift140 Ppm1f Mogs Bcat2 Scyl1 Trip4 Trnau1ap Ypel5 Iffo1 Cfap20 Mllt3 Fktn Mrgpra1 Tut7 Cad Iqub Vwa1 Hnrnph3 Mideas Dusp14 Cyfip1 Slc38a6 Zfp174 Maged1 Wdr44
Lsm12 Cep120 Acvr2a Fimp1 Cct5 Rbm4 Prop1 Brdt Yipf1 Zfp974 Ap2m1 Per3 Adamtsl4 Tmem106c Ppp2r5a Fcrl2 Pnkd Trib2 Osbpl8 Map3k3 Tcea1 Kat8 Chrna9 Arhgap22 Yae1d1
Pdcd2 Gipc1 H2bc3 Lxn Btf3 Cacng3 Tmtc2 Aasdhppt Atp5mc2 Prex1 Itga2b Tox2 Csf2 Mrpl46 Frmd5 Cdc20b Myh10 Faxc Osbpl5 Arfgap2 Eif2s1 Prkag3 Zfp942 Sass6 Entpd3
Zfp664 Tomm40l Gls2 Cdk17 Clec4g Abcb7 Sec22c Phlda3 Lbhd1 Gm10428 Scly Il17rd Rhobtb2 Rac1 Gsx1 Zfp11 Ano7 Grpel2 Tcerg1 Grm8 Slirp Sertad3 Gpr107 Kbtbd12 Pals1
Dll1 Ccl20 Ptprn2 Selenoo Tesmin Mgat5 Radil Fam193a Plrg1 Ndufb9 Rbx1 Ythdc1 Gga2 Zw10 Kcp Cebpz Gas6 Asb7 L2hgdh Dazap2 Dctn6 Airim Pnpla2 Paqr6 Ggta1
Cfap54 Psat1 Tpm2 Hal Dnah11 Ccdc82 Hsd11b2 Chd1l Mocs3 Tmem97 Cox15 Dmac2l Trim30a Il1rl1 Lims2 Rundc3b Slc4a2 Zfp513 Tspan4 Pms1 Vegfa Tasor Akr1b1 Nr4a2 Prrc2c
Alkbh7 Il1r1 Itk Mettl23 Sgce Racgap1 Tmcc3 Slamf1 Zfyve16 Nherf2 Pdk1 Spata31d1e 1700029H14Rik Rbm15b Alkbh5 Ank2 Pwp1 Lrrc28 D17H6S53E Nedd8 Eno2 Usp35 Ankra2 Ksr2 Mrps17
Faah Wdr54 Cblif Kat6a 1700109H08Rik Dpcd Slc16a3 Zfp661 Sema4g Ahcyl2 Cd276 Gtpbp4 Ankrd35 Cutc St3gal3 Zbtb9 Carf Camta1 Zbtb49 Misfa Zkscan1 Tcp1 Lrrc4c Rnf214 Cldnd1
Strip2 Nedd4l Snrpb2 Arhgef3 Arl4c Slc2a9 Enoph1 Hspbp1 Sh3kbp1 Ggh Srebf2 Tulp1 Lmtk3 Cdc27 Malsu1 Zfp458 Mef2c Nr1d2 Dlgap4 Madd Tmem186 Mid2 Gatc Brox 4921504E06Rik
Ddit4 AY074887 Dux C1d Mpg Pin4 Ppa2 Klrc1 Whr1 Btbd1 Prdx2 Sowahc Pspc1 Crb3 Rnf31 Adcy3 Rbp1 Cdv3 1500011B03Rik Dpp3 Atl1 Ppp1r8 Lgi4 Eps8 Psmc3ip
Vma22 Akirin2 Agrp Amz1 Tspan14 Fhod1 Fip1l1 Tubb5 Srebf1 Cwf19l2 Tpcn1 Rhoq Llgl1 Vps26c Rcn2 Epop Tctn1 Xpr1 Ncaph Tmem179b 4930522L14Rik Ruvbl2 Pcdhgc5 Clec2i Spag7
Tlr4 Brpf3 Pfkfb2 Grwd1 Vcan Zfp1008 Hoxb6 Nit1 Abcd1 Gnb4 Fam149b Kcns2 Helb Ppp1r27 Zfp747l1 Pa2g4 Snrpf Surf1 Snrpa1 Ptpn5 Armh1 Arhgap15 Grep1 Gmfg Cst5
Pcdhgc3 Shprh Hmx2 Ranbp10 Ccdc6 Skp2 Selenoi Mis12 Nmrk1 Rufy1 Aldh16a1 Tsn B430305J03Rik Abhd14a Clk1 Cdc16 Chd1 Chtf18 Gm20431 Phf14 Mphosph8 Meak7 Rrn3 Magohb Tsfm
Ddb2 Ireb2 Hipk1 Dlgap5 Prps1l3 Zer1 Trpc4ap Rnf5 Eif2ak4 Ptp4a1 Igfbp4 Ier2 Eif5b Tuba8 Hip1 Dtd2 Rhbdd2 Rsad1 Syt11 Slc25a35 Ets1 Camk2a Metap2 Ikbkb Bmf
Zfp784 Ss18l2 Bola1 Ablim3 Speer1f Tnik Arid3b Klhdc3 Ecm1 Hk1 Leprot Tmem140 Ankrd2 Mrps23 Lilrb4a Ddx20 Fbxo8 Map2k4 Coro1a Wipi1 Apba1 Bag4 Emc4 Gm28043 Rad51d
Prdx5 Nol8 Ostf1 Slc35a5 Ciapin1 Lman2 Plekhj1 Mroh8 Sdhc Arl3 Wnt3 Surf4 Fgf5 Zfp90 Syt12 Shc4 Cnpy4 Cfdp1 Trim26 Stkld1 Rwdd4a Slk Gtf2f2 Zup1 Plk5
Zfp229 Map1s Zfp512b Ifnar2 Pkp4 Plaur Polr1a Dhx38 Serhl Tedc2 Ttc28 Lpgat1 Dhrs1 Taok3 Gnpda1 Hacl2 Smc4 Tada1 Glrx5 Arhgef11 Srd5a1 Trmt10c Ylpm1 Afg3l2 Snrpe
Krtap31-1 Ifitm7 Hadha Glrx3 Tspyl1 Klhl42 Fbxw17 Abcf2 Xrcc1 Gtf2h1 Zbed6 Lgals1 Cyp51 Als2cl Acod1 Ms4a7 Lefty1 E130114P18Rik Stim1 Snrnp200 Ece2 Celsr2 Polr1b Ppp2r1a Ube2d1
Ankrd34c Sec16a Dnaja4 Samd14 Zfp592 Nsdhl Ccnb1 Cd52 Fbl Polr2c Mboat2 Ap1ar Zfp687 Mrc2 Cars1 Lta4h Nos2 Emc8 Nup214 Lamtor2 Marchf2 Clspn Mgarp Rpusd3 Ankrd24
Snrnp25 Ythdf2 Baz1a Astl Smim26 Yy1 Zfp335 Zfp212 Med21 Gcsh Bckdhb Rbm11 Arrdc2 Stat3 Abhd10 Kif18a D630039A03Rik Ccne1 Mtarc2 Coa4 Abhd5 Zfp329 Dop1a Adora3 Smpd5
Frmd4a Slc39a13 Tom1 Prcd Farsb Hspb6 Uqcrc2 H1f5 Rtl8b Hoxa1 Eif4ebp2 Zfp809 Adora2b Cpt2 Nt5c3b Sash1 Gpbp1l1 Ppp1r15b Rhpn1 Smim7 Rassf7 Klhl36 Gm37988 Dpm1 Casp2
Whrn Abcb9 Bnip3l Pgam1 Kcnip3 Tsc22d4 Snrpg Ptpn4 Zfp949 Cyba Cntrl Aamdc Aaas Zfp691 Gm9936 Fam107b Pcgf1 Nsun7 Enkur Sncb Cln6 Adap2 Mecr Dcph1 Rps6ka5
Tnfaip8 Anp32e Prokr1 Cetn4 H2bc4 9430097D07Rik Ano6 Slc39a8 Mcf2l Lyzl1 Sp110 Tbce Trmt11 Phb1 Uchl1 Pacs1 Swsap1 Dtnb Tubgcp5 Saxo6 Gm20449 Tnfaip8l1 Fam240a Nutf2 Spty2d1
Mpzl1 Cbx1 Lix1l Ube2j1 B3gnt3 Rps21 Slc11a1 Traj21 Uqcr11 Ciao2a Ran Tlk1 Tdrd7 Osbpl2 Timm21 Tnrc6b Golga4 Npm2 Tmem63b Gbp11 Abcg1 Derl3 Slc10a7 Map3k10 Fgd5
Agpat3 Atp6v1b2 Ten1 Gm19684 Atp6v0d1 Zfp677 Glt28d2 Efr3a Magee1 P2ry10 Pip5kl1 Zfp655 Tnfrsf9 Smad3 Nphs1 Thap7 Sde2 Ache Zfp882 Sfxn3 Grm1 Apc Pde2a Ppfia1 Acot13
Ptch2 Iftap Zfp597 Slc35d2 Dact3 Magi2 Eif4b Cfap300 Ap3b2 Ptp4a3 Zfp51 Nppc Por Zfp595 Abhd16a Taf6 Gnaq Zdhhc24 Arhgap18 Amacr Sgtb Lmf2 Zfp180 Dhx57 Prkag1
Impdh2 Tubb4b Nde1 Isyna1 Lyve1 Prf1 Tcf7 Smim20 Aarsd1 Itgb1 Wee2 Kcmf1 Rprd2 Eif3b Matcap1 Ttk Ccr1 Sesn2 Il20rb Vezt A930002H24Rik Hus1 Rps9 Chrnb1 Slc43a1
Nadk2 Evi2a Mdh1 Sft2d2 Pyroxd1 Suz12 Polr3g Gys1 Pcdhgc4 Rpl29 Smim29 Ercc5 Gpr18 B3galt6 Amigo3 Marveld2 Dtx2 Zranb2 Ilk Cetn2 Rsbn1 Wdr83os Carm1 Ttll1 Bcl2l14
Dap3 Zfp958 Bloc1s2 Higd2a Pds5a Ywhah Slc16a9 Ggct Dleu7 Pax5 Atp5f1e Cnih1 Ube2e2 Gigyf1 Zfp771 Borcs6 Prr3 Shq1 Stam Wdr4 Pwp2 Npc1 Tmx1 N4bp1 Pgghg
Il23r Wdr89 Txlnb Zscan25 Fst A530084C06Rik Ebf2 Ppp2r3c Sike1 Atp6v0e2 Ccdc162 Cuedc1 Rundc3a Zfp35 Nampt Pinlyp Macf1 Cd109 Ift172 Tmem161a Slc60a2c Lpin2 Ubn2 Neu3 Smim8
H2aj Wac Ncoa5 Haus7 Ugdh Kat5 Arb2a Ift52 Ufl1 Scn5a Crocc Cacna1b Poglut3 Zfp362 Mc1r Mrpl2 Dstn Nup205 Glis3 Rps3a1 Paip1 Fhl4 Gm2a Vcf1 Lhx1
Polr3gl Wdr26 Zswim7 Hpgds Agtpbp1 Polr2f Tbc1d10b Tmem86a Ghitm Zdhhc9 Vezf1 Trpt1 Oxr1 Ttll12 Tm9sf4 Plcd3 Gna13 Pias1 Plekhm3 Retreg1 Gnpat Cycs Cenpf Wdr38 Nmt2
Kti12 Cntrob Stard13 Smpd3 Rnf4 Gtf2ird2 Dnase2a Pgrmc2 Ikzf5 Sub1 Mapre2 Coq8a Slf2 St7 Btg1c D2hgdh Rnf19a Sorl1 Actn4 Gpx4 Eif3a Mt3 Diaph2 Nol10 Zfp456
Ccrl2 Egr2 Pigk Oit3 Lrpap1 H2-T24 Dmpk Ap5z1 Psma7 Mad1l1 Dis3l2 Ppt1 Nop9 Itpk1 Ugt1a1 Ikbip Cant1 Zbtb7b H2bc9 Mapk6 Crem Myd88 Kalrn Dapp1 Sir2l1
Ush1g Nup88 Rtl5 Cdc5l Pecam1 Snu13 Cenps Anapc11 Arap1 Bak1 Polr1d Mfsd2b Suds3 Rpl35 Cep350 Znrf3 Snx19 Coq10b Cpne8 Rab2a Mcoln2 Nop14 Acox1 Klc1 Nup54
Nsun5 Ccr9 9530068E07Rik Itpr1 Xlr3c Pygo2 Nup42 BC029722 Brd8 Pold1 Trim37 Rnf166 Zfp26 Rhob Lin7b Slc24a3 Plpp5 Fnip2 Lrp6 Lig1 Sarnp Hells Alg6 C1rl E2f2
Pik3r5 Ccdc47 4933407L21Rik Fbxl14 Lpar6 Nup43 Atp8a1 Dennd2d Gng10 Ankrd39 Cxxc5 Spp1 Pcx Vgll4 Hectd4 Fchsd2 Hsd3b7 Gle1 Abcc2 Dffa Ccdc30 Adora1 Mettl18 Rrh Wbp1l
Rasgef1b Gm14418 Zbp1 Trappc2l Trappc11 Srprb Cast Gap43 Arhgap19 Fbxl5 Mepce Riox2 Ubxn10 Timcc Tnfrsf1b Nkap Scd4 Tnfrsf21 Trmt2a Cpne2 Prss29 Tpt1 Kdm6a Smim11 Riok2
Arpc1a Tmem243 Tceanc2 Lrrc61 Cd200r3 Apc2 Melk Plxnd1 Lca5l Emp1 Ndufb3 Drc3 Eya2 Gm8369 Hnrnpul2 Ext1 Pigz Lpcat3 Rif1 Kifc5b Ubr5 Catspere2 Slc17a7 Ormdl2 Myo1g
Bptf Rad23b Heatr1 Rab6b Mycn P2ry2 Ctcf Pcgf3 Spns2 Rab12 Ccdc80 Gm13090 Sbk1 Pot1a Tlk2 Hspbap1 Arrb2 Il2 Pgs1 Fbxo36 Kif13b 2410002F23Rik Trim9 Abl2 Cxcr5
Prep Sphk2 Adprhl1 Mia2 Cenpv Alyref Thtpa Cabcoco1 Kdm8 Nuak1 C2cd4b Nek2 Got2 Azin1 Slc25a29 Tm2d2 Atp5pf Pole4 Serp2 Elf4 Napsa Cggbp1 Gpatch3 Maco1 Fahd1
Gramd4 Thbs3 Usf2 Trgv4 Rab5if B4gat1 Asic3 Ube3a Sos2 Ccl5 Casp4 Rnf149 Rbm33 Dido1 Hsp90b1 Tefm Rasl11b Ddhd1 Fis1 Gsdmd Taf11 Traf1 Actg2 Zdhhc6 Llgl2
Armcx4 Stag2 Arhgap20 Anapc7 Slc25a42 Oat Gtf3c3 Glis2 Tbc1d31 Med19 Golm2 Kat2b Izumo4 Zfp790 Adrb2 Rdh14 Ifi213 Tmem35b Ttll11 Dnm1l Ndufaf4 Sned1 Cd84 Slc27a6 Zcchc10
Dennd6b Gcnt4 Wnt7a Nme1 Nebl Mblac2 Lrrc71 Tbl3 Dok3 Oxnad1 Gpn1 Tubgcp3 Slc38a1 Xkrx Cep104 Dennd10 Cxcr3 Top3b Irf5 Cfap298 Gja5 Sec61a2 Cry1 Ssx2ip Zdhhc16
Ddx25 Kbtbd3 Sdhaf2 Ccdc59 Zfp128 Zfand1 Galnt7 Map2k6 Commd10 Nfx1 Rpl17 Arv1 Map6d1 Prickle4 Zwilch Snx10 Rnf187 Zfyve19 Qser1 Mro Ccdc34 Mtnd6 Rasa1 Naa50 Mbtd1
Cxxc1 Ptpn21 Exosc3 E130208F15Rik Ube2v1 Rbm8a Slc8b1 Fiz1 Uspl1 Arhgef10l Ppme1 Med17 Lonp2 Lig3 Ppp1r37 Grifin Tln1 Lancl1 Rin2 Nprl2 Cenpa Nfatc2 Nyap1 Trpm2 Spa17
Fam222a Vbp1 Raver1 Txndc17 Zdhhc8 Evl Ism2 Dbi Ptger4 Pts Fbxo15 Casp8ap2 Ubp1 Mblac1 Mical1 Sult2b1 Wrap53 Spmip8 Plekhm1 Slc30a9 Smdt1 Ddx19b Rpl41 Prdm1 Psmg1
Ccdc50 Wdr13 Fam72a Cenpn Cbl Tmem109 Zfp2 Pknox2 Fkbp15 Ube2g1 Smyd2 Appbp2 Abcg4 Cyb5r1 Ptprc Prkag2 Cnot8 Fut8 Parp9 Ywhag Psma5 Prrg4 Lcp2 Ift80 Foxs1
Ecpas Chd7 Mrps31 Atp5mc3 Plxnb1 Rab8a Mbnl1 Gm14326 Ncstn Txk Lysmd3 Klrb1f C1qtnf6 Ctss Apex1 Bcar3 Sirt4 Pld3 Sypl1 Zdhhc5 Clpx Trim65 Hnrnpc Mad2l1bp Apobec3
Hrh1 Wdsub1 Ropn1l Gpr3 Blm Rhno1 Ivns1abp Znfx1 Tm9sf3 Mrgpre Echdc2 Wee1 Ncs1 Zkscan3 Itsn1 Rac2 Tssk6 Arrdc3 Dydc1 Ubl5 Fem1c Efcab9 Tnfsf9 Foxk1 Plekhh1
Rrp9 Cenph Tmem191 Bcor Psmd13 Zfp277 Mon2 Zfp994 Cstf1 Nek11 Rap1gds1 Rabl2 Pgm2l1 Tmem91 Ifrd2 Emc2 Cox5a Smarca5 Ifih1 Ftsj1 Slc25a39 Tmod3 Tph2 Chtf8 Tns3
Cables1 Dnajb4 Pknox1 Zfp1 Zfp839 Blzf1 Rsu1 Tubb2a Slc12a4 Nherf1 Josd2 Icam2 Cenpc1 Uap1 Pttg1ip Tbc1d20 Cnih4 Fubp1 Zfp41 Ints4 Itsn2 Dnajc25 Tmem163 Rfc5 Sp1
Fbxw7 Mrpl9 Ctsc Hddc3 Endod1 Chd8 Ccdc134 Snx12 Sla2 Nelfb Ccny Lrrc3c Snapc5 Samsn1 Hnrnpll Commd3 Fabp12 Brd4 Ssrp1 Pus7l Xrcc2 Rpp14 Tbc1d16 Gm10699 Acox3
Uqcrb Wdr48 Hoxd1 Pcf11 Bud13 Slc12a7 Coa5 Deup1 Pold3 Plcb3 Alpk3 Pigb Akr1c18 Nlrp1a Tcam1 Ltk Ccdc127 Zmynd19 Coil Zfr Cbr4 Cabyr Gemin6 Ank1 Mcur1
Fastk Hoxd3 Zfp984 Tshz1 Pim3 Arid4a Selenot Slc60a1 Il6st D3Ertd751e Bcl3 Csrp2 Prdm15 Mroh1 Myo1e Tbc1d2b Nt5m Lemd2 Rbbp6 4930404H24Rik Acyp1 Mvk Dnph1 Kntc1 Ero1a
Cenpw Nemp1 Ddn Ccdc112 Gar1 Lgals3 Rpl18a Rbm41 Fra10ac1 Zfp457 Cd200r4 Dnase1l1 Smpd2 Clip1 Ppara Pank1 Sfn Tmtc4 Ythdf3 Prpf8 Tsg101 Dhx34 Slc35h1 Sh3gl3 Gpr158
Poll Vps25 Pomk Ctif Hdac11 Xrn2 Ypel4 Wdr18 H2ac8 Otud6b Npat Mgat1 Wdr77 Armh3 Eif1 Cryba4 Cks1b Preb Mlxipl Ndfip2 Elmod3 Otos Shox2 Tnfsf14 Tgtp2
Mob1a Zfp874a Mkrn3 Smg5 Gm5148 Rpain Cimip4 Rbm7 Ifnb1 Litaf Trak2 Setd7 Zfp146 Itfg2 Tial1 Inpp5d Serinc3 Sh3bp5 Mrpl14 Rsph3a Dnajc11 Isy1 Zfp526 Elmod2 Cltc
Wasf1 Kif1b Nbr1 Insr Kif3c Purg Fxr1 Ipo11 Kras Drc12 Ptp4a2 Hoxa7 G3bp2 Ipcef1 Atp10d Tor4a Rnaseh2b Cenpt Chp1 Fam161a Necab3 Garin5a Itgb4 Hmox1 Ntan1
9930111J21Rik1 Ubxn7 Stk11 Eif2b4 Mat2b Large1 Adprh Atxn1 Ift54 Cdk5r1 Prickle3 Cenpi Supv3l1 Ubxn1 Aldh1b1 Gins1 Uvssa Ccdc24 Kbtbd7 Nlrp3 Mettl17 Esrp2 Eif2s3x Heyl Ift38
Med29 Btg1 Cd24a Fignl1 Stt3b Atp6v0c Plppr3 Pik3cb Knop1 Ube3d Htr1b Sun1 Adam19 Lrig1 Nuggc Eci2 Slc6a9 Mmp13 Arhgap33 Dhx58 Sar1a Lamb3 H2-DMb2 Klk10 Arf5
Nsd2 Arg2 Cdc123 Asb10 Alcam Rasa4 Sp2 Pcgf6 Med6 Mtnd5 Spata3 Agpat4 Oser1 Gtf3a Scgb1c1 Sema4a Ttc27 Smox Tigit Slmap Il7r Tada3 Cpn1 Dhrs4 Pcyt1a
Slc2a4 Thy1 Gm20517 Rp2 Mrpl13 C3 Ice2 Ezh1 Elp6 Serpina3f Pde8b Trbc2 Ajm1 Gpbar1 C1qtnf1 Rbpms Fam3a Trim21 Zfp668 Tbc1d8b Rps19 Washc2 Snrpd2 Acad11 Rpl19
Decr1 Mapk1ip1l Acap3 Egr4 Ginm1 Trim46 Tmem258 Hmcn2 Igf2r Ankrd17 Zfp952 Toe1 Abcb1b Adam15 Tlcd4 Rsrc2 Ubac2 Rax Hmgcs1 Naa10 Vps37c Cep78 Shisa4 Sac3d1 Chmp1a
Gm28051 Parpbp Gab2 Ptges2 Gtf2e2 Kdm2b Pmepa1 Dars1 Akr1c12 Rcc2 Styx Syn1 Prmt9 Rab18 Cbx6 Tert Bbs9 Cdca5 Pld6 Cpsf2 Zdbf2 Syt14 Il10ra Myo3b Mocs2
Epha8 Scd1 Dnajc6 Errfi1 Mtx2 Mapk7 Twnk Edc3 Papss1 Zfp157 Foxj3 Mkrn1 Hspd1 Prrg1 Gtf3c5 Gpatch2l Adipor1 Etv3 Fbxo27 Axl Dda1 Gm28557 Tmsb15a Phf12 Rhbdl3
Cenpq Slc6a19 Khk Klf5 Ube2d2a Ccdc88c Acot9 Ranbp6 Bend6 Lmo4 Acot11 Vdac3 Pigs Hsp90ab1 Dctn4 Tspan17 Armc8 Telo2 Szt2 D16Ertd472e Ehmt1 Ercc1 Dlst Rtn3 Inpp5f
Cercam Ino80c Rasal3 Agl Pkd1l2 Gm28053 Clic4 Cnot9 Adss1 Tcaim Fam98b Mindy1 Vwa8 Ntn4 Fitm2 Zc3h12a Aldh9a1 Nudt1 Ly9 Prkcb Slc38a10 Kpna7 Ift22 Slc2a6 Il9r
Gpd2 C2 Iba57 Cdc42ep3 Slc37a1 Nfe2l2 Gbf1 Man1c1 Gm28036 Eif3c Rock1 Ss18l1 Kmt5b Pxmp4 Gm44503 Pan2 Vangl2 Rhou Arl13b Trarg1 Cd320 Terf1 Nt5c2 Ccdc61 Tmem71
Edrf1 Vdr Ndufa2 Stk24 Slc49a4 Izumo1 Gm20403 Lysmd4 Slc12a2 Rnf144a Vim Acsl6 Prkce Cdca4 Ccdc38 Socs6 Inpp4a Pelo Mydgf Top3a Tnfrsf14 Med20 Rbm27 Ap3d1 Homer1
Aifm1 Txnrd2 Pdik1l Cisd3 Cul9 Slc67a2 Tnfrsf13b Pole2 Taf1d Vcpkmt Klrk1 Dpy19l4 Pgm2 Tmem219 Dlx4 Arhgap39 Fzr1 Nucks1 Plaat5 Aatk Mbnl3 Rnf216 Tatdn3 Pdzd7 Prnd
Ahi1 Frmd6 Tfrc Stc1 Mrps18c Rad51b Selenow Pde5a Kcna7 Lin9 Top1mt Tmem37 Tfam Hsf2bp Entpd1 Spc24 Ing1 Rfk Amotl2 Nudc Pigf Dusp23 Spdl1 Hacd3 Tst
Cd80 Pls1 Rbm12b2 Zmynd11 Hmbox1 Cyb561a3 Tpst1 Eif2s2 Mrpl49 Spata32 Tnfrsf8 Ulk4 Sccpdh Cox5b-ps Wdr5b Yrdc Tsr3 Pan3 Trmt5 Gpr137c Zfp672 Ccdc93 Tmem60 Ifi47 Acsl3
Slc15a2 Gins3 Pstpip2 Rsph6a Ptma Tmod1 Cep85 Abhd16b Nek7 Zfp568 Cerk Arhgap35 Mcoln1 Tmem167b Rab5b Gtpbp10 Stxbp4 Cdc45 Smim10l1 Snrnp40 Ppp3cb Ddx49 Klf2 AI987944 Fam227a
Dtx3l Greb1 Dera Gdpd1 Rhot2 Tarbp1 Yipf6 Dll3 Carmil1 Pctp Zhx1 Fermt1 Fan1 Rps6kl1 Prorsd1 Fgf9 Hs2st1 Glra1 Sall4 Hoxc6 Ints6 Gtpbp6 Ofd1 Zfyve1 Unc13b
Tab3 Rc3h2 Cwc15 Slc46a3 Tmcc2 Vps11 Rgs14 Npepl1 Scgb2b21 Trpc1 Pla2g2e Idh1 Raver2 Pds5b Dclre1b Zmat3 Hspa9 Btrc Nhsl1 Atosb Vps4b Tnk2 Zfp493 Golga2 Tra2a
Ssna1 Mdn1 Eid1 Ibtk Tmem129 Kiaa0895 Spin1 Ocstamp Fbxo31 Plod2 Wdr12 Oasl2 Smc1a Tlr1 Ang Lilrb4b Plekhg3 Xaf1 Sugct Aprt Ccdc17 Dip2a Pex11b Coq8b Prorp
Rrad Scrn2 Cdk9 Hivep1 Rxrb Fbxw5 Cybrd1 Usp20 Dctd Il10rb Aldh6a1 Htra2 Gorasp2 Gfod1 Gpatch8 Parn Uros Tmem128 Rnpepl1 Calm3 Hebp1 Mettl21c Gstcd Grap Aqp9
Tnnt1 Krabd3 Acap1 Ltbp2 Rusf1 Cetn3 Siah1a Ppp2r3a Ndufb4 Lamc3 Or52b3 Phf21b Endou Klhl7 H2bc27 Hpn Noc4l Spire1 Rph3a Bclaf3 Ilkap Dyrk2 Gin1 Anln Zeb1
Dennd5a Nucb2 Pdp1 Bloc1s6 Klk1b9 Afap1 Rab3gap1 Lmbr1l Tmx2 Memo1 Fhl3 Wdr6 Anapc15 Sptan1 Ddx1 Psmd12 Bid Dnajc18 Top1 Ankrd13a Trav10d Rap2c Srr Kctd20 Atp10a
Zbtb22 Pgd Fam131a Rom1 Rin3 4933408J17Rik Rnf13 Dag1 Ubxn8 Cpsf6 Nedd4 Zfyve27 Casp1 Txnrd1 Micu2 Scfd2 Pkig Ccar2 Rps8 Maml1 Pdk2 Ly6e Pea15a Taf8 Neurl4
Gtse1 Utp6 Haus6 Ark2n Ctns Lypla1 Rab11a Tex9 Ada Cyb5r3 Abr BC024978 Usp43 Rack1 Numbl Slc25a17 Pbx4 Prmt5 Htr6 Fadd Zfp609 Klf10 Camkk1 Ccdc184 Nagk
Snapc4 Lnpk Abhd3 Prpf3 Myo10 Ptpn13 Cd37 Tnfrsf25 Akap8l Zfp300 Nek4 Pik3ca Mlst8 Fermt3 Rpl36a Slc60a2b Adrm1 Eny2 Fgf18 Dhx30 Dmac1 Ttpal Dcaf15 Nab1 Arrdc4
Ktn1 Psip1 Tex48 Pdcl Nek5 Rnf32 Faf1 Zscan26 Atp8a2 Phf3 Sec23ip Sp5 Mbtps1 Kdelr1 Cplane2 Ndel1 Ccdc28b Skic2 Pepf Pikfyve Prkcd Tnfsf13b Eea1 4930558K02Rik Pard3
Tmem147 Lmo2 Gramd1c Tnfrsf22 Zfp414 Cnga3 Gng4 Surf6 Zfp777 Zfp12 Sspo Gm10190 Vsig8 Pm20d2 Batf3 Max Rpl8 Grb14 Dock8 Trpv2 Pacrg Cdan1 Aspscr1 Osgin1 Frmd4b
Rab24 Mknk2 Gnpda2 P4hb Trappc3l Lyrm2 Kifc1 Rpl10a Satb1 Prdm4 Cep57 Dpysl5 Prpf38a Bdh1 Prss36 Rb1 Trbc1 Jak1 Esco2 Psmb6 Pdcd6 Gtpbp8 Wnt16 Gpbp1 Insl6
Gpr180 Fbxl6 Snx29 Kcng3 Ankrd34b Vwf Maskbp3 Lbhd2 Rimkla Calml4 Exoc1 Bcl2l11 Entpd6 Insig2 Slc36a4 Wdr5 Nadsyn1 Mre11a Eid2 Ube2r2 Adra2b Rtf1 Kcnc1 Aim2 Srcap
Sec22b Nemf Rps10 Zfp407 Ensa Flnb Pi4k2b Arl16 Ado Dclk2 Hcfc2 Diaph3 Chek1 Coro1b Mettl25 Clint1 Svil Becn1 Vps51 Sf3a1 Etnk1 Akt1 Ptges3l Ccdc141 Hist1h2ap
Nacc1 Ddx18 Tinagl1 Scamp5 Per2 Tgfa Trim12c Mus81 Cdc20 Slc26a11 Sart1 Rnf169 Cand2 Dnaja2 Efhc1 Slco2b1 Nceh1 Sumo2 Amotl1 Sh2b1 Cdca7l Cnp Tbp Zfp9 Vkorc1
Fam89a Uba1 Ccdc86 Sgta Stimate Vamp1 Lclat1 Upf2 Plag1 Arhgap32 Gid8 Dyrk3 Atxn7l3 Osgepl1 Trbv2 Meis3 Tdp2 Hhat Pbxip1 Ldah Dennd4c Zc3hav1 Pemt Cldn23 Fyco1
Aga Prkdc Rasgrf2 Zfp87 Col8a1 Ctnnb1 Mrtfa Trnt1 Il18rap Chrm5 Rab3d Slc39a6 H2ac23 Npcd Ppp6r1 Gm10941 Brd2 Rpl10 Id3 Mvp Orc5 Slc25a32 Rdh16f1 Atad2b Krt86
Tbck Cntnap5c Laptm4a Tnni3 Zik1 Poc1a Rapgefl1 Rcc1l Vps18 Pdrg1 Dbnl Paip2 Junb Batf Rab9 Gm10840 Pim2 Ctc1 Tnfsf11 Cuta Pdcd6ip Fos Cdh24 Cd83 Mob2
Rabep1 H1f3 Ccnyl1 Msantd1 Ankfy1 Trgv7 Dgcr6 Ankrd46 Nfkbiz Cxcl10 Ica1 Thoc3 Psmc6 Trp53rka Mtcl2 Pcbp1 Gla Fuz Sp3 Cfap299 Gtf2a2 Sidt2 Gm20479 Dpf2 Hey2
Sergef Rbbp7 Mppe1 Stard3 Pbk Gng12 Spop Elmo3 Uba7 Dusp22 Mycbp2 Kidins220 Dlg5 Tpp1 Rab39b Dyrk1a Slc9a7 Fer1l4 Plekha6 Tmem165 Sec23b Tcof1 Nhlrc2 Ndufa1 Scg2
Znhit3 Ak3 Nod1 Ramp2 Focad Cfap52 Scrt1 Ap5m1 Nudt13 Mt-Cyb Kif20b E2f3 Zfp428 Tsc22d2 Fam81a Tll2 Nck1 Unkl Lrrc56 Bcl11b Zfp13 Mllt1 Elovl5 Ms4a4c Tfip11
Herpud2 Atad3a Sp4 Pex12 Map3k2 Skap1 Fggy Arl6ip4 Tmcc1 Zzef1 Osbpl9 Cbfa2t3 Ndufv1 Krt82 Mrps22 Bmal1 Stx1a Cox7c Zfp551 Cox7a2l Cchcr1 Kpna4 Tmem185b Thsd1 Tox3
Usp46 Psmd1 Akr1e1 Scn1b Ca7 Abtb1 Atg101 Ncor2 Gpd1l Ndufaf3 Mrpl19 Rgl1 Dtwd1 Atad5 Apbb2 Fbxl16 Tmem132a Hoxa4 Csf1 Fgfr3 Plpp6 Coro7 Zfp868 Neurl1b Parg
Chid1 2210016L21Rik Mri1 Ube2c Tmem229b Ext2 Plcb2 Syngr4 Rnase12 Eif3l Rapgef2 Disc1 Slc25a45 Ergic3 Fnbp1 Rasa3 Hdlbp Cfap210 Fastkd1 Tgtp1 Utp14a Acadl Tgfbrap1 Nln Pdcd1
Pet100 Podxl Gprin3 Derl2 Slc29a2 Fbxl12 Adnp Atp5f1c Tnip2 Kpnb1 Dbf4 Ccl4 Pnkp Fmnl1 Raet1d Irak2 Simc1 Nkiras2 Rpl31 Kif21b Ift70a1 Ap3s1 Ctsl Lbx2 Banf1
Tent5a Gnl2 Tspan5 Btd Pou2af1 Pald1 Kif24 Zranb1 E2f8 Mki67 Ubxn6 Scel Prkab2 Trim11 Arl5b Ppa1 Mrpl38 Mtmr3 Slc39a14 Ostm1 Stau1 Il4 Shcbp1 Anxa4 Mrpl40
Cep41 Epc1 Kdm4d Cpne4 Dab2ip Ubb Kif17 Usp14 Nsun4 Sell Slc16a6 Polr2g Ykt6 Pdlim7 Zdhhc14 Adgra2 Stx16 Tnks2 Cym Xpo1 Cog2 Dcaf17 Igbp1 Sh2d1a Rnf170
Gpr19 Spata45 Cdc42 Gabbr1 Mul1 Filip1l Inpp5k Eri3 Coq4 Sin3a Slc25a44 Pbx3 Mtmr14 Uqcc2 Ppia Gtf2h5 Fxyd5 Ptms Brca2 Cxcr4 Tnfrsf11a Dnaaf11 Defb23 Atf7ip Zscan22
Hivep3 Ctnna1 Trim27 Orai1 Pxylp1 Nr2c2 Zbtb17 Mtnr1a Mmut Mims1 Tmem179 Abhd2 Lrtm2 Kat6b Numa1 Dync1li1 S100a1 Zfyve9 Dnai1 Aknad1 Rps6ka2 Trf Rsl24d1 Hira Ttyh2
Ywhab Gigyf2 Topbp1 Tcf20 Mdga1 Lhfpl2 Celsr3 Ephb6 Cramp1 Mocs1 Galnt12 Slc38a9 Nxt1 Abhd11 Scyl2 Hcst Nsg1 Slc13a5 Ubtd2 2310022A10Rik Rtn4ip1 Dock10 Nedd9 Ca13 Slc26a6
Dact2 Ubqln1 Gm28778 H6pd Sulf2 Gfod2 Lime1 Samtor Bcr Gm28044 Ankdd1b Ganab Acaca St3gal2 Ubr4 Nit2 Rab2b Thoc7 Cspg5 Gpatch1 Col15a1 Kcnq1 Otud4 Oas1a Ghr
Dnmt1 Fhit Champ1 Lrrc14 Fam3c Chst10 Ncbp1 Pdgfra Dhodh Apmap Izumo1r Fig4 Senp2 Vps41 Slc31a1 4930523C07Rik Wdr33 Cipc Aqr Grb2 Pibf1 Pbrm1 Abcg2 Mc5r Ppfia3
Prc1 Itm2a Hpcal4 Exosc2 Dnm2 Baz2b Spred1 Mrpl41 A130057D12Rik Hk2 Dnajc5 Aldh7a1 Fn3krp Ppat Pear1 Nip7 Ifi35 Cd40 Npl Styxl1 Dohh Ankle1 Kcnip2 Naaa Actr6
Ier5l Krt39 Ncbp2 Nkapl Sf3b6 2010315B03Rik Fzd6 Slc9a2 Arid5a Qars1 Dicer1 Abi3 Gns Pou5f1 Vma21 Ccdc171 Yipf4 Hp1bp3 Get1 Mthfsd Nup133 Zfp473 Glg1 Dhx40 Akip1
Tbata Spn Glce Kmt2e Kcnd3 Dgat2 Xpnpep3 Nod2 Cox8b Rasl2-9 Marveld3 H2ac18 Kcnb1 Exosc10 Zfp933 Spatc1 Smurf1 Dctn2 Slc60a2a Pex13 Bub1 Hectd2 Yju2b Spice1 Zfp644
Ik Plcl1 Tent4a Dpagt1 Pnpla3 Mavs Ctxn1 Nek8 Arid1b 1810024B03Rik Rad51c Zfp69 Slc35d1 Klhl10 Ldlr Chmp6 Gdi1 Eif2ak1 Usp24 Wars2 Ubr1 Slc29a3 Tpra1 Ifi211 Pacs2
Snx21 Milr1 Caml Tor2a Dcaf1 Tmed10 Msl1 1810010H24Rik Trip10 Kif15 Pstk Golph3 Zc3hc1 Anp32b Lipt2 Ccdc88a Farp1 Sdr39u1 Zmat1 Tspan32 Inf2 Fbxl15 Kat14 Zfp60 Mrpl39
Syt3 Abcc10 Gimap6 Eif4a2 Rfxank Hnrnph1 Golga5 Trim17 Plekha4 Fes Nxpe3 Ksr1 Retreg2 Fbxo34 Tnrc6a Srrm2 Hapln4 Micu1 St6galnac3 Trappc2b Mrpl55 Pabpn1 Fam220a H2ac15 Nup35
Gnb1l Slc36a2 Cd300lf Cdk2ap2 Hs6st1 Tet3 Snrpd1 Pik3r3 Ap1g2 Txlng Parl Grin2c Bhlhe41 Spcs1 Zfp383 Tle6 Sgsm3 Idi1 Clybl Tbrg1 Atp13a4 Micos13 Tmbim6 Arsk Bcl9
Tob2 Tirap Mta1 Podxl2 Spred2 Ccdc9 Ehbp1 Esyt2 Usp54 Cklf Fbxl2 Fbxl9 Zfp451 Sdcbp Uckl1 Vps29 Ctsz Pitpnm3 Fgfr1op2 Mecp2 Pacrgl Ckap5 Wdr70 Trim13 Enho
Saxo2 Vrk1 Il13 Bhlhb9 Irf9 Arhgap27 Mzt1 Trim56 Paqr4 Tmc3 Ube2d3 Abcc4 Trappc12 Bag5 Rnf122 Tom1l2 Ccnj Dbndd2 Smarcal1 Fam221a Rnf111 Trbv15 Palm3 Mapk9 Zfp182
Il23a Mgat5b Cep72 Tmt1a Colgalt2 Ctsa Tmem67 Smcr8 Tbc1d22a Hexb Ccdc116 Sec11c Gli1 Wdfy2 Hbs1l Rhebl1 Mrpl42 Hdgfl2 Fbxo47 Hprt1 Araf Lhx6 Dynlt2b 1810049J17Rik Gp5
Qrsl1 Gng3 Dcun1d1 Angptl4 Brf1 Gimap8 Itpr2 Kif5a Noxo1 Trim2 Dnase1l3 Kdm5b Slc6a16 Rasd2 Gatd3a Gpr55 Gch1 Scin Evpl Gca Asb3 Siglecg Lbp Anapc4 Arid4b
Serinc5 Tbx21 Mef2a Iqch Ankle2 Trmu Itprid2 Rpl23 Oscp1 Scrib Cherp Ube2s Dusp5 Hint1 Pik3r4 Setd6 Rerg Phkg2 Isca1 D8Ertd738e Coq2 Pgap2 Kifc2 Septin9 Foxo1
Gprin1 Tifa Lin7c Tusc3 Tldc2 Vmn1r40 Ces2c Icosl Hpdl Zfp110 Katnal1 Rab11fip3 Rab22a Mib2 Fbf1 Rdx Cbln3 Ypel3 Noazfp Stap2 Rnf220 Phf2 Hmgb1 Naa35 Rheb
Pdcd11 Polr1has Dennd4b N4bp2 Rfng Rnf25 Rab13 Rassf3 Trappc4 Rgcc Sema4f Commd5 Zfp382 Zfp324 Ccnh Scn3a Hibch Tatdn1 Snrnp35 Dcp1b Med8 Slc25a20 Supt4a Nt5c Osbpl6
